GOBP_REGULATION_OF_PROTEIN_LOCALIZATION_TO_SYNAPSE
Mus musculus, MSigDB 2026.2.Mm, GO biological process

regulation of protein localization to synapse

Exact source: GO:1902473

Members (37):
- Gabarap (gamma-aminobutyric acid receptor associated protein)
- Rapgef4 (Rap guanine nucleotide exchange factor (GEF) 4)
- Prkcz (protein kinase C, zeta)
- Ghsr (growth hormone secretagogue receptor)
- Dag1 (dystroglycan 1)
- Dlg1 (discs large MAGUK scaffold protein 1)
- Nlgn3 (neuroligin 3)
- Camk2a (calcium/calmodulin-dependent protein kinase II alpha)
- Adam10 (a disintegrin and metallopeptidase domain 10)
- Abhd17b (abhydrolase domain containing 17B)
- Kif2c (kinesin family member 2C)
- Iqsec2 (IQ motif and Sec7 domain 2)
- Tmem108 (transmembrane protein 108)
- Magi2 (membrane associated guanylate kinase, WW and PDZ domain containing 2)
- Nbea (neurobeachin)
- Nlgn2 (neuroligin 2)
- Neto1 (neuropilin (NRP) and tolloid (TLL)-like 1)
- Arhgap44 (Rho GTPase activating protein 44)
- Gripap1 (GRIP1 associated protein 1)
- Traf6 (TNF receptor-associated factor 6)
- Mapt (microtubule-associated protein tau)
- Epb41l3 (erythrocyte membrane protein band 4.1 like 3)
- Gpc6 (glypican 6)
- Nlgn1 (neuroligin 1)
- Kalrn (kalirin, RhoGEF kinase)
- Cacna2d2 (calcium channel, voltage-dependent, alpha 2/delta subunit 2)
- Gpc4 (glypican 4)
- Hras (Hras proto-oncogene, GTPase)
- Map2k1 (mitogen-activated protein kinase kinase 1)
- Vps26b (VPS26 retromer complex component B)
- Neto2 (neuropilin (NRP) and tolloid (TLL)-like 2)
- Gsk3b (glycogen synthase kinase 3 beta)
- Tnik (TRAF2 and NCK interacting kinase)
- Ogt (O-linked N-acetylglucosamine (GlcNAc) transferase (UDP-N-acetylglucosamine:polypeptide-N-acetylglucosaminyl transferase))
- Olfm1 (olfactomedin 1)
- Exoc4 (exocyst complex component 4)
- Rap1a (Rap1a member of RAS oncogene family)
